Kinase: ADCK1 (aarF domain containing kinase 1)
Organism: Homo sapiens
Source: KEA3, mentha library
Content: binding partners from mentha

Interacting proteins (36):
CHRM4 FAM131B MKNK2 ADCK1 NXF1 CHCHD3 OPRM1 MLYCD ATP5PD ATP5PO EXOC5 PLAUR SPACA1 CHCHD2 PMPCB GNAI2 IL13RA2 P2RX5 C1QBP ECH1 MTX1 MOV10 GRPR STOML2 APLNR
NPY2R C5AR2 SLC18A1 LYPD4 IMMT MTCH2 VIPR2 RAB1A SLC15A1 TOMM5 PRELID1
